fga
Homo sapiens, Harmonizome dataset GeneRIF Biological Term Annotations

fibrinogen alpha chain. The protein encoded by this gene is the alpha component of fibrinogen, a blood-borne glycoprotein comprised of three pairs of nonidentical polypeptide chains. Following vascular injury, fibrinogen is cleaved by thrombin to form fibrin which is the most abundant component of blood clots. In addition, various cleavage products of fibrinogen and fibrin regulate cell adhesion and spreading, display vasoconstrictor and chemotactic activities, and are mitogens for several cell types. Mutations in this gene lead to several disorders, including dysfibrinogenemia, hypofibrinogenemia, afibrinogenemia and renal amyloidosis. Alternative splicing results in two isoforms which vary in the carboxy-terminus. [provided by RefSeq, Jul 2008] (NCBI Entrez Gene Database, 2243)

Set type: biological term
Association: gene-biological term associations from literature-supported statements describing functions of genes
Measurement: association by literature curation

Genes (7):
SLC6A4 FGG MIR759 FGA F5 FGB IL6
